Organism: Drosophila melanogaster
Source: Alliance of Genome Resources curated wild-type expression

Genes expressed here (8):
- Cpr49Ac (Cuticular protein 49Ac): (third instar larval stage, transcript expression) PMID:17553483
- Lip1 (Lipase 1): (third instar larval stage, transcript expression) PMID:17553483
- nonC (no-on-and-no-off transient C): (third instar larval stage, transcript expression) PMID:17553483
- beat-Ic (beaten path Ic): (third instar larval stage, transcript expression) PMID:17553483
- Osi23 (Osiris 23): (third instar larval stage, transcript expression) PMID:17553483
- CG13203 (uncharacterized protein): (third instar larval stage, transcript expression) PMID:17553483
- CG14598 (uncharacterized protein): (third instar larval stage, transcript expression) PMID:17553483
- bero (belly roll): (third instar larval stage, transcript expression) PMID:17553483

Structure: peripodial epithelium of eye disc
Any peripodial epithelium (FBbt:00001762) that is part of some eye disc (FBbt:00001768).
Identifier: FBbt:00049582
Parent terms: is a peripodial epithelium of eye-antennal disc; part of eye disc
